Gene set: PMC9746874-DataSheet1.PDF-26-MET MET
Species: Homo sapiens
Database: Enrichr library Rummagene kinases
Study: PMC9746874
Set type: gene sets mined from supplementary tables of open-access papers
Resource: https://rummagene.com/

Genes (43):
- METTL23 (methyltransferase 23, arginine)
- METTL26 (methyltransferase like 26)
- METTL5 (methyltransferase 5, N6-adenosine)
- METTL9 (methyltransferase 9, His-X-His N1(pi)-histidine)
- MFAP2 (microfibril associated protein 2)
- MFSD11 (major facilitator superfamily domain containing 11)
- MGAT1 (alpha-1,3-mannosyl-glycoprotein 2-beta-N-acetylglucosaminyltransferase)
- MGMT (O-6-methylguanine-DNA methyltransferase)
- MGST1 (microsomal glutathione S-transferase 1)
- MGST2 (microsomal glutathione S-transferase 2)
- MGST3 (microsomal glutathione S-transferase 3)
- MID1IP1 (MID1 interacting protein 1)
- MIEN1 (migration and invasion enhancer 1)
- MIF (macrophage migration inhibitory factor)
- MISP (mitotic spindle positioning)
- MLEC (malectin)
- MLF2 (myeloid leukemia factor 2)
- MLST8 (MTOR associated protein MLST8)
- MLXIPL (MLX interacting protein like)
- MMADHC (metabolism of cobalamin associated D)
- MME (membrane metalloendopeptidase)
- MORF4L2 (mortality factor 4 like 2)
- MPDU1 (mannose-P-dolichol utilization defect 1)
- MPG (N-methylpurine DNA glycosylase)
- MPHOSPH8 (M-phase phosphoprotein 8)
- MPI (mannose phosphate isomerase)
- MPST (mercaptopyruvate sulfurtransferase)
- MPZL1 (myelin protein zero like 1)
- MRAP2 (melanocortin 2 receptor accessory protein 2)
- MRGBP (MRG domain binding protein)
- MRM2 (mitochondrial rRNA methyltransferase 2)
- MRPL12 (mitochondrial ribosomal protein L12)
- MRPL13 (mitochondrial ribosomal protein L13)
- MRPL15 (mitochondrial ribosomal protein L15)
- MRPL16 (mitochondrial ribosomal protein L16)
- MRPL18 (mitochondrial ribosomal protein L18)
- MRPL22 (mitochondrial ribosomal protein L22)
- MRPL23 (mitochondrial ribosomal protein L23)
- MRPL3 (mitochondrial ribosomal protein L3)
- MRPL32 (mitochondrial ribosomal protein L32)
- MRPL33 (mitochondrial ribosomal protein L33)
- MRPL36 (mitochondrial ribosomal protein L36)
- SLC75A1 (solute carrier family 75 member 1)
